Organism: Xenopus tropicalis
Source: Gene Ontology annotations
Aspect: biological process
Evidence codes: IBA biological aspect of ancestor

Genes annotated directly (1):
- cpne3 (copine III): involved in, IBA

Further genes annotated to more specific terms (1):
nrg1

GO term: ERBB2 signaling pathway
The series of molecular signals initiated by binding of a ligand to the tyrosine kinase receptor ERBB2 on the surface of a cell. The pathway ends with regulation of a downstream cellular process, e.g. transcription. ERBB2 receptors are themselves unable to bind to ligands, but act as a signal-amplifying tyrosine kinase within a heterodimeric pair.
Identifier: GO:0038128
Synonyms: ERBB2 signalling pathway; HER2 signaling pathway; NEU signaling; receptor tyrosine-protein kinase erbB-2 signaling pathway
Parent terms: is a ERBB signaling pathway
Child terms with annotated genes: ERBB2-ERBB3 signaling pathway (1)
